# PD232380

Organism: Homo sapiens
Source: Probes & Drugs

Targets (10):
- FTL (ferritin light chain): biochemical pActivity 5.45
- GAA (alpha glucosidase): biochemical pActivity 4.7
- HTT (huntingtin): biochemical pActivity 4.5
- KMT2A (lysine methyltransferase 2A): biochemical pActivity 5.0
- MAPT (microtubule associated protein tau): biochemical pActivity 4.85
- MEN1 (menin 1): biochemical pActivity 5.0
- NPSR1 (neuropeptide S receptor 1): biochemical pActivity 5.0
- POLB (DNA polymerase beta): biochemical pActivity 4.55
- RORC (RAR related orphan receptor C): biochemical pActivity 4.8
- SKA: biochemical pActivity 5.76
